Relations of Homo sapiens SGF29 in curated interaction databases, through Pathway Commons

SGF29 interacts with AAGAB (IntAct) [PMID 28877994]; AAK1 (IntAct) [PMID 28877994]; AASDHPPT (IntAct) [PMID 28877994]; ABLIM1 (IntAct) [PMID 28877994]; ACAA1 (IntAct) [PMID 28877994]; ACAT1 (IntAct) [PMID 28877994]; ACLY (IntAct) [PMID 28877994]; ACTB (BioGRID) [PMID 35271311]; ACTC1 (IntAct) [PMID 28877994]; ACTG1 (IntAct/BioGRID) [PMID 20850016, 28877994]; ACTL8 (IntAct) [PMID 28877994]; ACTN1 (IntAct) [PMID 28877994]; ACTN4 (IntAct) [PMID 28877994]; ACTR1A (IntAct) [PMID 28877994]; ACTR2 (IntAct) [PMID 28877994]; ACTR3 (IntAct) [PMID 28877994]; ADA (IntAct) [PMID 28877994]; ADD1 (IntAct) [PMID 28877994]; ADD3 (IntAct) [PMID 28877994]; ADRM1 (IntAct) [PMID 28877994]; AGO2 (IntAct) [PMID 28877994]; AHCY (IntAct) [PMID 28877994]; AHNAK (IntAct) [PMID 28877994]; AHSA1 (IntAct) [PMID 28877994]; AIMP1 (IntAct) [PMID 28877994].
SGF29 interacts with AIMP2 (IntAct) [PMID 28877994]; ALDOA (IntAct) [PMID 28877994]; ALPG (IntAct) [PMID 28877994]; ALPI (IntAct) [PMID 28877994]; ANXA2 (IntAct) [PMID 28877994]; ANXA7 (IntAct) [PMID 28877994]; AP1B1 (IntAct) [PMID 28877994]; AP1G1 (IntAct) [PMID 28877994]; AP1M1 (IntAct) [PMID 28877994]; AP1M2 (IntAct) [PMID 28877994]; AP2A1 (IntAct) [PMID 28877994]; AP2A2 (IntAct) [PMID 28877994]; AP2B1 (IntAct) [PMID 28877994]; AP2M1 (IntAct) [PMID 28877994]; APOBEC3F (IntAct) [PMID 28877994]; APOE (IntAct) [PMID 28877994]; AR (IntAct/BioGRID) [PMID 33640491]; ARFGAP1 (IntAct) [PMID 28877994]; ARPC1A (IntAct) [PMID 28877994]; ARPC1B (IntAct) [PMID 28877994]; ARPC2 (IntAct) [PMID 28877994]; ASH2L (IntAct) [PMID 28877994]; ATN1 (BioGRID) [PMID 24981860]; ATP1A1 (IntAct) [PMID 28877994]; ATP1B3 (IntAct) [PMID 28877994].
SGF29 interacts with ATP6AP1 (IntAct) [PMID 28877994]; ATP6V0A1 (IntAct) [PMID 28877994]; ATP6V0D1 (IntAct) [PMID 28877994]; ATP6V1A (IntAct) [PMID 28877994]; ATP6V1C1 (IntAct) [PMID 28877994]; ATXN2L (IntAct) [PMID 28877994]; ATXN7 (IntAct/BioGRID) [PMID 15932940, 20850016, 24981860, 33961781]; ATXN7L1 (BioGRID) [PMID 33961781]; ATXN7L2 (IntAct/BioGRID) [PMID 20850016, 24981860]; ATXN7L3 (IntAct/BioGRID) [PMID 19114550, 20850016, 24981860, 26186194, 27601583, 28514442 and 1 more]; AURKA (IntAct) [PMID 28877994]; BAG5 (IntAct) [PMID 28877994]; BANP (IntAct/BioGRID) [PMID 26186194, 28514442, 33961781]; BASP1 (IntAct) [PMID 28877994]; BCOR (BioGRID) [PMID 26687479]; BECN1 (IntAct/BioGRID) [PMID 32296183, 33961781]; BIN1 (IntAct) [PMID 28877994]; BMERB1 (IntAct/BioGRID) [PMID 28514442, 33961781]; BMP2K (IntAct) [PMID 28877994]; BOD1L1 (IntAct/BioGRID) [PMID 26496610, 28877994]; BST2 (IntAct) [PMID 28877994]; BUB3 (IntAct) [PMID 28877994]; BUD31 (BioGRID) [PMID 26344197]; BZW1 (IntAct) [PMID 28877994]; C10orf88 (IntAct) [PMID 28877994].
SGF29 interacts with C1QBP (IntAct) [PMID 28877994]; C1orf122 (IntAct/BioGRID) [PMID 26186194, 28514442, 33961781]; C1orf198 (IntAct) [PMID 28877994]; C1orf35 (IntAct) [PMID 28877994]; C20orf202 (IntAct/BioGRID) [PMID 32296183]; C6orf118 (IntAct/BioGRID) [PMID 28514442, 33961781]; CADM1 (IntAct) [PMID 28877994]; CALCOCO1 (IntAct) [PMID 28877994]; CALCOCO2 (IntAct) [PMID 28877994]; CALD1 (IntAct) [PMID 28877994]; CALR (IntAct) [PMID 28877994]; CAPRIN1 (IntAct) [PMID 28877994]; CAPZA1 (IntAct) [PMID 28877994]; CAPZA2 (IntAct) [PMID 28877994]; CARD8 (IntAct/BioGRID) [PMID 28514442, 33961781]; CASK (IntAct) [PMID 28877994]; CATSPER4 (IntAct/BioGRID) [PMID 26186194, 28514442, 33961781]; CCAR2 (IntAct) [PMID 28877994]; CCDC102B (IntAct/BioGRID) [PMID 25416956]; CCDC158 (IntAct/BioGRID/HPRD) [PMID 16189514]; CCDC82 (IntAct/BioGRID) [PMID 26496610]; CCNY (IntAct) [PMID 28877994]; CCT3 (IntAct) [PMID 28877994]; CCT5 (IntAct) [PMID 28877994]; CCT6A (IntAct) [PMID 28877994].
SGF29 interacts with CCT8 (IntAct) [PMID 28877994]; CD2AP (IntAct/BioGRID) [PMID 28877994, 33961781]; CD55 (IntAct) [PMID 28877994]; CDCA3 (IntAct) [PMID 28877994]; CDH1 (IntAct) [PMID 28877994]; CDK2AP1 (BioGRID) [PMID 33961781]; CEBPA (IntAct) [PMID 28877994]; CEP250 (IntAct/BioGRID) [PMID 26186194, 28514442, 33961781]; CFL1 (IntAct) [PMID 28877994]; CGN (IntAct) [PMID 28877994]; CHGA (IntAct/BioGRID) [PMID 28514442]; CHMP4B (IntAct) [PMID 28877994]; CHORDC1 (IntAct) [PMID 28877994]; CIAO1 (IntAct) [PMID 28877994]; CIAPIN1 (IntAct) [PMID 28877994]; CIT (BioGRID) [PMID 31586073]; CKAP4 (IntAct) [PMID 28877994]; CKB (IntAct) [PMID 28877994]; CLDND1 (IntAct) [PMID 28877994]; CLHC1 (IntAct/BioGRID) [PMID 25416956]; CLINT1 (IntAct) [PMID 28877994]; CLNS1A (IntAct) [PMID 28877994]; CLTA (IntAct) [PMID 28877994]; CLTB (IntAct) [PMID 28877994]; CLTC (IntAct) [PMID 28877994].
SGF29 interacts with CLU (IntAct) [PMID 28877994]; CMAS (IntAct) [PMID 28877994]; CNGA4 (BioGRID) [PMID 33961781]; CNN2 (IntAct) [PMID 28877994]; CNN3 (IntAct) [PMID 28877994]; CNP (IntAct) [PMID 28877994]; CNTN4 (IntAct) [PMID 28877994]; COBL (IntAct) [PMID 28877994]; COBLL1 (IntAct) [PMID 28877994]; COPG1 (IntAct) [PMID 28877994]; COPS3 (IntAct) [PMID 28877994]; COPS4 (IntAct) [PMID 28877994]; CORO1B (IntAct) [PMID 28877994]; CORO1C (IntAct) [PMID 28877994]; CPNE1 (IntAct) [PMID 28877994]; CPSF3 (IntAct) [PMID 28877994]; CRACD (IntAct) [PMID 28877994]; CRKL (IntAct) [PMID 28877994]; CSNK1A1 (IntAct) [PMID 28877994]; CSNK1D (IntAct) [PMID 28877994]; CSNK1G3 (IntAct) [PMID 28877994]; CSNK2A1 (IntAct) [PMID 28877994]; CTNNA1 (IntAct) [PMID 28877994]; CTNNB1 (IntAct) [PMID 28877994]; CTNND1 (IntAct) [PMID 28877994].
SGF29 interacts with CTTN (IntAct) [PMID 28877994]; CXADR (IntAct) [PMID 28877994]; CXXC1 (IntAct) [PMID 28877994]; DAB2 (IntAct) [PMID 28877994]; DBF4B (IntAct/BioGRID) [PMID 32296183]; DBN1 (IntAct) [PMID 28877994]; DCAF7 (IntAct) [PMID 28877994]; DCP1A (IntAct) [PMID 28877994]; DCP1B (IntAct) [PMID 28877994]; DCUN1D3 (IntAct) [PMID 28877994]; DDX1 (IntAct) [PMID 28877994]; DDX17 (IntAct) [PMID 28877994]; DDX20 (IntAct) [PMID 28877994]; DDX21 (IntAct) [PMID 28877994]; DDX3X (IntAct) [PMID 28877994]; DDX41 (IntAct) [PMID 28877994]; DDX42 (IntAct) [PMID 28877994]; DDX5 (IntAct) [PMID 28877994]; DDX6 (IntAct) [PMID 28877994]; DENND1A (IntAct) [PMID 28877994]; DHCR7 (IntAct) [PMID 28877994]; DHPS (IntAct) [PMID 28877994]; DHX15 (IntAct) [PMID 28877994]; DICER1 (IntAct) [PMID 28877994]; DLG1 (IntAct) [PMID 28877994].
SGF29 interacts with DLST (IntAct) [PMID 28877994]; DNAJA1 (IntAct) [PMID 28877994]; DNAJA2 (IntAct) [PMID 28877994]; DNAJA3 (IntAct) [PMID 28877994]; DNAJB1 (IntAct) [PMID 28877994]; DNAJB11 (IntAct) [PMID 28877994]; DNAJB12 (IntAct) [PMID 28877994]; DNAJB2 (IntAct) [PMID 28877994]; DNMBP (IntAct) [PMID 28877994]; DPP4 (IntAct) [PMID 28877994]; DR1 (IntAct/BioGRID) [PMID 18838386, 20850016, 24981860, 26344197, 33961781]; DRG1 (IntAct) [PMID 28877994]; DSG2 (IntAct) [PMID 28877994]; DSP (IntAct) [PMID 28877994]; DTNA (IntAct/BioGRID) [PMID 26186194, 28514442, 33961781]; DTNB (IntAct/BioGRID) [PMID 26186194, 28514442, 33961781]; E2F1 (IntAct/BioGRID) [PMID 35140242]; EDC3 (IntAct) [PMID 28877994]; EDC4 (IntAct/BioGRID) [PMID 24981860, 26186194, 26496610, 28514442, 28877994, 33961781]; EEF1A1 (IntAct) [PMID 28877994]; EEF1D (IntAct) [PMID 28877994]; EEF1G (IntAct) [PMID 28877994]; EEF2 (IntAct) [PMID 28877994]; EHBP1L1 (BioGRID) [PMID 33961781]; EHD1 (IntAct) [PMID 28877994].
SGF29 interacts with EIF2S1 (IntAct) [PMID 28877994]; EIF3A (IntAct) [PMID 28877994]; EIF3B (IntAct) [PMID 28877994]; EIF3D (IntAct) [PMID 28877994]; EIF3G (IntAct) [PMID 28877994]; EIF3H (IntAct) [PMID 28877994]; EIF3I (IntAct) [PMID 28877994]; EIF3J (IntAct) [PMID 28877994]; EIF3M (IntAct) [PMID 28877994]; EIF4A1 (IntAct) [PMID 28877994]; EIF4A3 (IntAct) [PMID 28877994]; EIF4B (IntAct) [PMID 28877994]; EIF4ENIF1 (IntAct) [PMID 28877994]; ELAVL1 (IntAct) [PMID 28877994]; ELF1 (IntAct/BioGRID) [PMID 35140242]; ELF4 (IntAct/BioGRID) [PMID 35140242]; EMD (IntAct) [PMID 28877994]; EML4 (IntAct) [PMID 28877994]; EMP2 (IntAct) [PMID 28877994]; ENY2 (BioGRID) [PMID 20850016, 24981860, 35271311]; EPB41L1 (IntAct) [PMID 28877994]; EPB41L2 (IntAct) [PMID 28877994]; EPB41L5 (IntAct) [PMID 28877994]; EPCAM (IntAct) [PMID 28877994]; EPN1 (IntAct) [PMID 28877994].
SGF29 interacts with EPN3 (IntAct) [PMID 28877994]; EPRS1 (IntAct) [PMID 28877994]; EPS15 (IntAct) [PMID 28877994]; EPS15L1 (IntAct) [PMID 28877994]; EPS8L2 (IntAct) [PMID 28877994]; EPSTI1 (IntAct) [PMID 28877994]; ERAL1 (IntAct) [PMID 28877994]; ERLIN1 (IntAct) [PMID 28877994]; ERLIN2 (IntAct) [PMID 28877994]; ERP44 (IntAct) [PMID 28877994]; ESR1 (IntAct/BioGRID) [PMID 31527615]; ESR2 (BioGRID) [PMID 29509190]; EVPL (BioGRID) [PMID 33961781]; EXOSC7 (IntAct) [PMID 28877994]; EXOSC8 (IntAct) [PMID 28877994]; EZR (IntAct) [PMID 28877994]; FAAP100 (IntAct/BioGRID) [PMID 26186194, 28514442, 33961781]; FAM221A (IntAct) [PMID 28877994]; FARP1 (IntAct) [PMID 28877994]; FASN (IntAct) [PMID 28877994]; FBXO22 (IntAct) [PMID 28877994]; FCHO2 (IntAct) [PMID 28877994]; FDFT1 (IntAct) [PMID 28877994]; FH (IntAct) [PMID 28877994]; FLII (IntAct) [PMID 28877994].
SGF29 interacts with FLNA (IntAct) [PMID 28877994]; FLOT1 (IntAct) [PMID 28877994]; FLOT2 (IntAct) [PMID 28877994]; FMNL2 (IntAct) [PMID 28877994]; FMR1 (IntAct) [PMID 28877994]; FN3K (IntAct) [PMID 28877994]; FOLR1 (IntAct) [PMID 28877994]; FUS (IntAct) [PMID 28877994]; FXR1 (IntAct) [PMID 28877994]; FYCO1 (IntAct/BioGRID) [PMID 26186194, 28514442, 33961781]; G3BP1 (IntAct) [PMID 28877994]; G3BP2 (IntAct) [PMID 28877994]; GAK (IntAct) [PMID 28877994]; GANAB (IntAct) [PMID 28877994]; GAPDH (IntAct) [PMID 28877994]; GDI2 (IntAct) [PMID 28877994]; GEMIN2 (IntAct) [PMID 28877994]; GEMIN4 (IntAct) [PMID 28877994]; GEMIN5 (IntAct) [PMID 28877994]; GEMIN8 (IntAct) [PMID 28877994]; GGH (IntAct) [PMID 28877994]; GIPC1 (IntAct) [PMID 28877994]; GJA1 (IntAct) [PMID 28877994]; GLDC (IntAct) [PMID 28877994]; GLG1 (IntAct) [PMID 28877994].
SGF29 interacts with GLRX3 (IntAct) [PMID 28877994]; GNA11 (IntAct) [PMID 28877994]; GNA13 (IntAct) [PMID 28877994]; GNAI2 (IntAct) [PMID 28877994]; GNAI3 (IntAct) [PMID 28877994]; GNAQ (IntAct) [PMID 28877994]; GNAS (IntAct) [PMID 28877994]; GNB1 (IntAct) [PMID 28877994]; GNB2 (IntAct) [PMID 28877994]; GNPDA1 (IntAct) [PMID 28877994]; GOLGA4 (BioGRID) [PMID 33961781]; GPC1 (IntAct) [PMID 28877994]; GPC3 (IntAct) [PMID 28877994]; GPRC5A (IntAct) [PMID 28877994]; GPRC5C (IntAct) [PMID 28877994]; GSN (IntAct) [PMID 28877994]; GTF2I (IntAct) [PMID 28877994]; GULP1 (IntAct) [PMID 28877994]; H1-2 (IntAct) [PMID 28877994]; H1-5 (IntAct) [PMID 28877994]; H2BC10 (IntAct/BioGRID) [PMID 25281560, 34079125]; H2BC21 (IntAct/BioGRID) [PMID 30021884]; H2BC4 (IntAct/BioGRID) [PMID 25281560, 34079125]; H2BC6 (IntAct/BioGRID) [PMID 25281560, 34079125]; H2BC7 (IntAct/BioGRID) [PMID 25281560, 34079125].
SGF29 interacts with H2BC8 (IntAct/BioGRID) [PMID 25281560, 34079125]; H3-4 (BioGRID) [PMID 20850016]; H3C1 (IntAct) [PMID 21685874]; H3C10 (IntAct) [PMID 21685874]; H3C11 (IntAct) [PMID 21685874]; H3C12 (IntAct) [PMID 21685874]; H3C2 (IntAct) [PMID 21685874]; H3C3 (IntAct) [PMID 21685874]; H3C4 (IntAct) [PMID 21685874]; H3C6 (IntAct) [PMID 21685874]; H3C7 (IntAct) [PMID 21685874]; H3C8 (IntAct) [PMID 21685874]; H4C1 (BioGRID) [PMID 30804502]; H4C11 (BioGRID) [PMID 30804502]; H4C12 (BioGRID) [PMID 30804502]; H4C13 (BioGRID) [PMID 30804502]; H4C14 (BioGRID) [PMID 30804502]; H4C15 (BioGRID) [PMID 30804502]; H4C16 (BioGRID) [PMID 30804502]; H4C2 (BioGRID) [PMID 30804502]; H4C3 (BioGRID) [PMID 30804502]; H4C4 (BioGRID) [PMID 30804502]; H4C5 (BioGRID) [PMID 30804502]; H4C6 (BioGRID) [PMID 30804502]; H4C8 (BioGRID) [PMID 30804502].
SGF29 interacts with H4C9 (BioGRID) [PMID 30804502]; HADHA (IntAct) [PMID 28877994]; HADHB (IntAct) [PMID 28877994]; HCFC1 (IntAct) [PMID 28877994]; HDLBP (IntAct) [PMID 28877994]; HELZ (IntAct) [PMID 28877994]; HIP1 (IntAct) [PMID 28877994]; HLA-A (IntAct) [PMID 28877994]; HNF4A (IntAct/BioGRID) [PMID 35140242]; HNRNPA0 (IntAct) [PMID 28877994]; HNRNPA1 (IntAct) [PMID 28877994]; HNRNPA2B1 (IntAct) [PMID 28877994]; HNRNPA3 (IntAct) [PMID 28877994]; HNRNPAB (IntAct) [PMID 28877994]; HNRNPC (IntAct) [PMID 28877994]; HNRNPD (IntAct) [PMID 28877994]; HNRNPDL (IntAct) [PMID 28877994]; HNRNPF (IntAct) [PMID 28877994]; HNRNPH3 (IntAct) [PMID 28877994]; HNRNPK (IntAct) [PMID 28877994]; HNRNPL (IntAct) [PMID 28877994]; HNRNPM (IntAct) [PMID 28877994]; HOMER1 (BioGRID) [PMID 33961781]; HSD17B4 (IntAct) [PMID 28877994]; HSDL2 (IntAct) [PMID 28877994].
SGF29 interacts with HSP90AA1 (IntAct) [PMID 28877994]; HSP90AB1 (IntAct) [PMID 28877994]; HSP90B1 (IntAct) [PMID 28877994]; HSPA1A (IntAct) [PMID 28877994]; HSPA1B (IntAct) [PMID 28877994]; HSPA5 (IntAct) [PMID 28877994]; HSPA8 (IntAct) [PMID 28877994]; HSPA9 (IntAct) [PMID 28877994]; HSPBP1 (IntAct) [PMID 28877994]; HSPD1 (IntAct) [PMID 28877994]; HSPH1 (IntAct) [PMID 28877994]; HYCC1 (IntAct) [PMID 28877994]; IARS1 (IntAct) [PMID 28877994]; ID1 (BioGRID) [PMID 33961781]; IDH1 (IntAct) [PMID 28877994]; IFT57 (IntAct/BioGRID) [PMID 28514442, 33961781]; IGF2BP1 (IntAct) [PMID 28877994]; IGF2BP2 (IntAct) [PMID 28877994]; IGF2BP3 (IntAct) [PMID 28877994]; IKZF5 (IntAct/BioGRID) [PMID 28514442, 33961781]; ILF2 (IntAct) [PMID 28877994]; INAVA (IntAct/BioGRID) [PMID 28514442, 29420262, 33961781]; ING1 (BioGRID) [PMID 33961781]; INPP5A (IntAct) [PMID 28877994]; INSYN2A (IntAct/BioGRID) [PMID 28514442, 33961781].
SGF29 interacts with IQGAP1 (IntAct) [PMID 28877994]; IRF6 (BioGRID) [PMID 33961781]; ITM2B (IntAct) [PMID 28877994]; ITPR1 (BioGRID) [PMID 33961781]; ITPR2 (BioGRID) [PMID 33961781]; ITPR3 (BioGRID) [PMID 33961781]; ITPRID2 (IntAct/BioGRID) [PMID 26186194, 28514442, 33961781]; JUP (IntAct) [PMID 28877994]; KANSL1 (BioGRID) [PMID 24981860]; KANSL2 (BioGRID) [PMID 24981860]; KANSL3 (BioGRID) [PMID 24981860]; KAT14 (IntAct/BioGRID) [PMID 20562830, 20850016, 24981860, 26186194, 28514442, 33961781]; KAT2A (IntAct/BioGRID) [PMID 18838386, 20850016, 21746879, 24981860, 26186194, 26496610 and 3 more]; KAT2B (IntAct/BioGRID) [PMID 20850016, 24981860, 26186194, 28514442, 31753913, 33961781]; KCTD3 (IntAct) [PMID 28877994]; KHDRBS1 (IntAct) [PMID 28877994]; KHSRP (IntAct) [PMID 28877994]; KIF2C (IntAct/BioGRID) [PMID 26186194, 28514442, 33961781]; KIF5B (IntAct/BioGRID) [PMID 26186194, 28514442, 28877994, 33961781]; KIN (IntAct) [PMID 28877994]; KLF3 (IntAct/BioGRID) [PMID 35140242]; KLF6 (IntAct/BioGRID) [PMID 35140242]; KNSTRN (IntAct/BioGRID) [PMID 26186194, 28514442, 32296183, 33961781]; KPNA1 (IntAct) [PMID 28877994]; KPNA3 (IntAct) [PMID 28877994].
SGF29 interacts with KPNB1 (IntAct) [PMID 28877994]; KRT13 (IntAct/BioGRID) [PMID 25416956]; KRT15 (IntAct/BioGRID/HPRD) [PMID 16189514, 21516116, 25416956, 32296183]; KRT16 (IntAct/BioGRID) [PMID 32296183, 33961781]; KRT19 (IntAct/BioGRID) [PMID 32296183]; KRT24 (IntAct/BioGRID) [PMID 32296183]; KRT27 (IntAct/BioGRID) [PMID 32296183, 33961781]; KRT33B (IntAct/BioGRID) [PMID 32296183]; KRT82 (BioGRID) [PMID 33961781]; LACTB (IntAct) [PMID 28877994]; LAD1 (IntAct) [PMID 28877994]; LAMC3 (BioGRID) [PMID 33961781]; LARP1 (IntAct) [PMID 28877994]; LASP1 (IntAct) [PMID 28877994]; LDHA (IntAct) [PMID 28877994]; LDHB (IntAct) [PMID 28877994]; LGALS8 (IntAct) [PMID 28877994]; LIMA1 (IntAct) [PMID 28877994]; LIMCH1 (IntAct) [PMID 28877994]; LMNA (IntAct) [PMID 28877994]; LMNB1 (IntAct) [PMID 28877994]; LMO7 (IntAct) [PMID 28877994]; LNX1 (IntAct/BioGRID) [PMID 25416956]; LRPAP1 (IntAct) [PMID 28877994]; LRPPRC (IntAct) [PMID 28877994].
SGF29 interacts with LRRC59 (IntAct) [PMID 28877994]; LSM11 (IntAct) [PMID 28877994]; LSM14A (IntAct) [PMID 28877994]; LUZP1 (IntAct) [PMID 28877994]; LZTS1 (IntAct/BioGRID) [PMID 32296183]; MALSU1 (IntAct) [PMID 28877994]; MAP3K7 (BioGRID) [PMID 18838386]; MAP4 (IntAct) [PMID 28877994]; MAP7D2 (IntAct) [PMID 28877994]; MAPK1 (IntAct) [PMID 28877994]; MAPK14 (IntAct) [PMID 28877994]; MAPRE1 (BioGRID) [PMID 35271311]; MARCKS (IntAct) [PMID 28877994]; MARCKSL1 (IntAct) [PMID 28877994]; MATN2 (BioGRID) [PMID 33961781]; MATR3 (IntAct) [PMID 28877994]; MBIP (IntAct/BioGRID) [PMID 18838386, 20850016, 24981860, 26186194, 26496610, 28514442 and 1 more]; MCM3 (IntAct) [PMID 28877994]; MCM5 (IntAct) [PMID 28877994]; MDH1 (IntAct) [PMID 28877994]; MDH2 (IntAct) [PMID 28877994]; MED11 (IntAct/BioGRID) [PMID 32296183]; MED4 (IntAct/BioGRID) [PMID 25416956, 28877994]; MFGE8 (IntAct) [PMID 28877994]; MICALL1 (IntAct) [PMID 28877994].
SGF29 interacts with MISP (IntAct) [PMID 28877994]; MOCOS (IntAct) [PMID 28877994]; MOV10 (IntAct) [PMID 28877994]; MPRIP (IntAct/BioGRID) [PMID 26186194, 28514442, 28877994, 33961781]; MSI2 (IntAct) [PMID 28877994]; MTUS1 (IntAct) [PMID 28877994]; MTUS2 (IntAct) [PMID 28877994]; MVP (IntAct) [PMID 28877994]; MYC (IntAct/BioGRID) [PMID 30415952, 35140242]; MYF5 (IntAct/BioGRID) [PMID 32296183]; MYH9 (IntAct) [PMID 28877994]; MYL12B (IntAct) [PMID 28877994]; MYL6 (IntAct) [PMID 28877994]; MYO18A (IntAct) [PMID 28877994]; MYO1B (IntAct) [PMID 28877994]; MYO1D (IntAct) [PMID 28877994]; MYO6 (IntAct) [PMID 28877994]; MYOD1 (IntAct/BioGRID) [PMID 35140242]; MYOF (IntAct) [PMID 28877994]; NACA (IntAct) [PMID 28877994]; NAGK (IntAct) [PMID 28877994]; NAP1L1 (IntAct) [PMID 28877994]; NAPA (IntAct) [PMID 28877994]; NAPG (IntAct) [PMID 28877994]; NCBP1 (IntAct) [PMID 28877994].
SGF29 interacts with NCKAP1 (BioGRID) [PMID 33961781]; NCL (IntAct) [PMID 28877994]; NDC80 (IntAct/BioGRID) [PMID 25416956, 32296183, 33961781, 34079125]; NDE1 (IntAct) [PMID 28877994]; NDUFS2 (IntAct) [PMID 28877994]; NECAP1 (IntAct) [PMID 28877994]; NHERF2 (IntAct) [PMID 28877994]; NME2P1 (BioGRID) [PMID 33961781]; NPM1 (IntAct) [PMID 28877994]; NSF (IntAct) [PMID 28877994]; NUDC (IntAct) [PMID 28877994]; NUFIP2 (IntAct) [PMID 28877994]; NUMB (IntAct) [PMID 28877994]; NUP62 (BioGRID) [PMID 33961781]; NWD1 (IntAct) [PMID 28877994]; OAS1 (IntAct) [PMID 28877994]; OAT (IntAct) [PMID 28877994]; OCLN (IntAct) [PMID 28877994]; OCRL (IntAct) [PMID 28877994]; OGT (IntAct) [PMID 28877994]; OLA1 (IntAct) [PMID 28877994]; OSBPL8 (IntAct) [PMID 28877994]; P4HB (IntAct) [PMID 28877994]; PA2G4 (IntAct) [PMID 28877994]; PABPC1 (IntAct) [PMID 28877994].
SGF29 interacts with PACS1 (BioGRID) [PMID 33961781]; PACSIN2 (IntAct) [PMID 28877994]; PAICS (IntAct) [PMID 28877994]; PALM (IntAct) [PMID 28877994]; PALM2AKAP2 (IntAct) [PMID 28877994]; PALM3 (IntAct) [PMID 28877994]; PALS1 (IntAct) [PMID 28877994]; PATL1 (IntAct) [PMID 28877994]; PAWR (IntAct) [PMID 28877994]; PBXIP1 (IntAct) [PMID 28877994]; PCBP1 (IntAct) [PMID 28877994]; PCBP2 (IntAct) [PMID 28877994]; PCNA (IntAct) [PMID 28877994]; PCYT1A (IntAct) [PMID 28877994]; PDHA1 (IntAct) [PMID 28877994]; PDLIM1 (IntAct) [PMID 28877994]; PDLIM2 (IntAct) [PMID 28877994]; PGD (IntAct) [PMID 28877994]; PGK1 (IntAct) [PMID 28877994]; PHB2 (IntAct) [PMID 28877994]; PHF20 (BioGRID) [PMID 24981860]; PHF20L1 (BioGRID) [PMID 24981860]; PHGDH (IntAct) [PMID 28877994]; PICALM (IntAct) [PMID 28877994]; PIK3C2A (IntAct) [PMID 28877994].
SGF29 interacts with PLBD1 (IntAct) [PMID 28877994]; PLEKHA7 (IntAct) [PMID 28877994]; PLEKHG3 (IntAct) [PMID 28877994]; PLIN3 (IntAct) [PMID 28877994]; PLS1 (IntAct) [PMID 28877994]; PLS3 (IntAct) [PMID 28877994]; PNN (IntAct) [PMID 28877994]; POLDIP2 (IntAct) [PMID 28877994]; PON2 (IntAct) [PMID 28877994]; POTEE (IntAct) [PMID 28877994]; PPA1 (IntAct) [PMID 28877994]; PPL (IntAct/BioGRID) [PMID 28877994, 33961781]; PPME1 (IntAct) [PMID 28877994]; PPP1CA (IntAct) [PMID 28877994]; PPP1CB (IntAct) [PMID 28877994]; PPP1R12A (IntAct) [PMID 28877994]; PPP1R9B (IntAct) [PMID 28877994]; PPP2CB (IntAct) [PMID 28877994]; PPP2R1A (IntAct) [PMID 28877994]; PRKACA (IntAct) [PMID 28877994]; PRKAG1 (IntAct) [PMID 28877994]; PRMT1 (IntAct) [PMID 28877994]; PRMT5 (IntAct) [PMID 28877994]; PROCR (IntAct) [PMID 28877994]; PROSER3 (IntAct/BioGRID) [PMID 32296183].
SGF29 interacts with PRPSAP2 (IntAct) [PMID 28877994]; PRSS8 (IntAct) [PMID 28877994]; PSMC5 (IntAct) [PMID 28877994]; PSMC6 (IntAct) [PMID 28877994]; PSMD11 (IntAct) [PMID 28877994]; PSMD13 (IntAct) [PMID 28877994]; PSMD6 (IntAct) [PMID 28877994]; PSMD7 (IntAct) [PMID 28877994]; PTBP1 (IntAct) [PMID 28877994]; PURA (IntAct) [PMID 28877994]; QARS1 (IntAct) [PMID 28877994]; QPRT (IntAct) [PMID 28877994]; RAB11FIP5 (IntAct/BioGRID) [PMID 26186194, 28514442, 33961781]; RABGAP1L (IntAct/BioGRID) [PMID 26186194, 28514442, 33961781]; RAE1 (IntAct) [PMID 28877994]; RAI14 (IntAct) [PMID 28877994]; RALBP1 (IntAct) [PMID 28877994]; RALY (IntAct) [PMID 28877994]; RARS1 (IntAct) [PMID 28877994]; RBBP5 (IntAct) [PMID 28877994]; RBM4 (IntAct) [PMID 28877994]; RCN1 (IntAct) [PMID 28877994]; RDX (IntAct) [PMID 28877994]; REPS1 (IntAct/BioGRID) [PMID 26186194, 28514442, 28877994, 33961781]; RERE (BioGRID) [PMID 24981860].
SGF29 interacts with RFC4 (IntAct) [PMID 28877994]; RINT1 (IntAct/BioGRID) [PMID 25416956, 31515488, 32296183]; RNF20 (BioGRID) [PMID 33961781]; RNH1 (IntAct) [PMID 28877994]; RP2 (IntAct) [PMID 28877994]; RPL4 (IntAct) [PMID 28877994]; RPL5 (IntAct) [PMID 28877994]; RPL6 (IntAct) [PMID 28877994]; RPLP0 (IntAct) [PMID 28877994]; RPN1 (IntAct) [PMID 28877994]; RPRD1B (IntAct) [PMID 28877994]; RPSA (IntAct) [PMID 28877994]; RRBP1 (IntAct) [PMID 28877994]; RSPRY1 (IntAct) [PMID 28877994]; RTF2 (IntAct) [PMID 28877994]; SAFB (IntAct) [PMID 28877994]; SDC4 (IntAct) [PMID 28877994]; SEC13 (IntAct) [PMID 28877994]; SEC23A (IntAct) [PMID 28877994]; SEC23B (IntAct) [PMID 28877994]; SEC24C (IntAct) [PMID 28877994]; SEH1L (IntAct) [PMID 28877994]; SEMA7A (IntAct) [PMID 28877994]; SEPHS1 (IntAct) [PMID 28877994]; SEPTIN2 (IntAct) [PMID 28877994].
SGF29 interacts with SEPTIN7 (IntAct) [PMID 28877994]; SERPINB1 (IntAct) [PMID 28877994]; SERPINH1 (IntAct) [PMID 28877994]; SET (IntAct) [PMID 28877994]; SETD1A (IntAct) [PMID 28877994]; SF1 (IntAct) [PMID 28877994]; SF3B3 (BioGRID) [PMID 20850016, 35271311]; SF3B5 (BioGRID) [PMID 20850016, 35271311]; SFN (IntAct) [PMID 15778465]; SFPQ (IntAct) [PMID 28877994]; SGTA (IntAct) [PMID 28877994]; SH3GL1 (IntAct/BioGRID) [PMID 26186194, 28514442, 28877994, 33961781]; SH3KBP1 (IntAct/BioGRID) [PMID 28877994, 33961781]; SHKBP1 (IntAct) [PMID 28877994]; SIPA1L3 (IntAct) [PMID 28877994]; SLBP (IntAct) [PMID 28877994]; SLC2A1 (IntAct) [PMID 28877994]; SLC2A3 (IntAct) [PMID 28877994]; SLC3A2 (IntAct) [PMID 28877994]; SMN1 (IntAct) [PMID 28877994]; SMN2 (IntAct) [PMID 28877994]; SMPDL3B (IntAct) [PMID 28877994]; SMTN (IntAct) [PMID 28877994]; SNAP29 (IntAct/BioGRID) [PMID 26186194, 28514442, 33961781]; SNRNP70 (IntAct) [PMID 28877994].
SGF29 interacts with SNTB1 (BioGRID) [PMID 33961781]; SNTB2 (BioGRID) [PMID 33961781]; SNW1 (IntAct) [PMID 28877994]; SNX9 (IntAct) [PMID 28877994]; SORBS1 (IntAct) [PMID 28877994]; SORBS2 (IntAct) [PMID 28877994]; SORBS3 (IntAct) [PMID 28877994]; SORD (IntAct) [PMID 28877994]; SPC24 (IntAct/BioGRID) [PMID 26186194, 28514442, 33961781]; SPECC1 (IntAct) [PMID 28877994]; SPECC1L (IntAct) [PMID 28877994]; SPINT1 (IntAct) [PMID 28877994]; SPTAN1 (IntAct) [PMID 28877994]; SPTBN1 (IntAct) [PMID 28877994]; SQSTM1 (IntAct) [PMID 28877994]; SRC (IntAct) [PMID 28877994]; SRRM2 (IntAct) [PMID 28877994]; SRRT (IntAct) [PMID 28877994]; SSB (IntAct) [PMID 28877994]; SSR1 (IntAct) [PMID 28877994]; STARD10 (IntAct) [PMID 28877994]; STOML2 (IntAct) [PMID 28877994]; STON2 (IntAct) [PMID 28877994]; STRAP (IntAct) [PMID 28877994]; STUB1 (IntAct) [PMID 28877994].
SGF29 interacts with STX3 (IntAct) [PMID 28877994]; SUGP1 (IntAct) [PMID 28877994]; SUGT1 (IntAct) [PMID 28877994]; SUPT20H (IntAct/BioGRID) [PMID 20850016, 24981860, 26186194, 26496610, 28514442, 33961781]; SUPT3H (IntAct/BioGRID) [PMID 18838386, 23044487, 24981860, 26186194, 26496610, 28514442 and 1 more]; SUPT7L (IntAct/BioGRID) [PMID 20850016, 24981860, 26186194, 26496610, 28514442, 33961781]; SYCE3 (IntAct/BioGRID) [PMID 32296183]; SYNCRIP (IntAct) [PMID 28877994]; SYNJ1 (IntAct) [PMID 28877994]; SYNPO (IntAct/BioGRID) [PMID 28877994, 32296183]; TADA1 (IntAct/BioGRID) [PMID 20850016, 24981860, 26186194, 26496610, 28514442, 33961781]; TADA2A (IntAct/BioGRID) [PMID 20508642, 20562830, 24981860, 26186194, 26496610, 28514442 and 1 more]; TADA2B (IntAct/BioGRID) [PMID 20850016, 24981860, 26186194, 26496610, 28514442, 33961781]; TADA3 (IntAct/BioGRID/HPRD) [PMID 16189514, 20850016, 22939629, 24981860, 25416956, 26186194 and 5 more]; TAF10 (IntAct/BioGRID) [PMID 19114550, 20850016, 24981860]; TAF12 (IntAct/BioGRID) [PMID 20850016, 24981860, 26186194, 28514442, 33961781, 35271311]; TAF5L (IntAct/BioGRID) [PMID 20850016, 24981860, 26186194, 26496610, 28514442, 33961781]; TAF6L (IntAct/BioGRID) [PMID 24981860, 26496610, 28514442, 33961781]; TAF9 (IntAct/BioGRID) [PMID 24981860, 33961781]; TAF9B (IntAct/BioGRID) [PMID 24981860, 26186194, 28514442, 33961781]; TALDO1 (IntAct) [PMID 28877994]; TARDBP (IntAct) [PMID 28877994]; TBC1D2 (IntAct) [PMID 28877994]; TBC1D4 (IntAct) [PMID 28877994]; TBL1XR1 (IntAct) [PMID 28877994].
SGF29 interacts with TBL2 (IntAct) [PMID 28877994]; TCEA1 (IntAct) [PMID 28877994]; TCF12 (IntAct/BioGRID) [PMID 26186194, 28514442, 33961781]; TCF4 (IntAct/BioGRID) [PMID 25416956, 25609649, 26186194, 28514442, 32296183, 33961781]; TCOF1 (IntAct) [PMID 28877994]; TEX12 (IntAct/BioGRID) [PMID 32296183]; TFG (IntAct) [PMID 28877994]; TFIP11 (IntAct/BioGRID) [PMID 32296183]; TFPT (IntAct/BioGRID) [PMID 26186194, 28514442, 33961781]; TFRC (IntAct) [PMID 28877994]; THG1L (IntAct) [PMID 28877994]; THOC6 (IntAct) [PMID 28877994]; TIMM50 (IntAct) [PMID 28877994]; TJP1 (IntAct) [PMID 28877994]; TJP2 (IntAct) [PMID 28877994]; TJP3 (IntAct) [PMID 28877994]; TMED1 (BioGRID) [PMID 33961781]; TMEM43 (IntAct) [PMID 28877994]; TMOD1 (IntAct) [PMID 28877994]; TMOD3 (IntAct) [PMID 28877994]; TMPO (IntAct) [PMID 28877994]; TNKS1BP1 (IntAct) [PMID 28877994]; TNRC6A (IntAct) [PMID 28877994]; TNRC6B (IntAct) [PMID 28877994]; TOM1 (IntAct) [PMID 28877994].
SGF29 interacts with TOMM40 (IntAct) [PMID 28877994]; TP53BP1 (IntAct/BioGRID) [PMID 29656893]; TP53BP2 (IntAct/BioGRID) [PMID 26186194, 28514442, 33961781]; TPM1 (IntAct) [PMID 28877994]; TPM3 (IntAct/BioGRID) [PMID 28514442]; TPM3P9 (BioGRID) [PMID 33961781]; TRAF3IP1 (IntAct/BioGRID) [PMID 32296183]; TRIM28 (IntAct) [PMID 28877994]; TRIOBP (IntAct) [PMID 28877994]; TRRAP (IntAct/BioGRID) [PMID 20508642, 20850016, 24981860, 26496610, 33961781, 35271311]; TUBA1B (IntAct) [PMID 28877994]; TUFM (IntAct) [PMID 28877994]; TWF1 (IntAct) [PMID 28877994]; TWF2 (IntAct) [PMID 28877994]; UACA (IntAct) [PMID 28877994]; UBB (IntAct) [PMID 28877994]; UBXN1 (IntAct) [PMID 28877994]; UNC45A (IntAct) [PMID 28877994]; USP22 (IntAct/BioGRID) [PMID 19114550, 19615732, 20850016, 24981860, 33961781, 35271311]; USP27X (IntAct/BioGRID) [PMID 24981860]; USP5 (IntAct) [PMID 28877994]; USP51 (BioGRID) [PMID 24981860]; USP7 (IntAct) [PMID 28877994]; VASP (BioGRID) [PMID 33961781]; VBP1 (IntAct/BioGRID) [PMID 28514442, 33961781].
SGF29 interacts with VCL (IntAct) [PMID 28877994]; VCP (IntAct) [PMID 28877994]; VIL1 (IntAct) [PMID 28877994]; VPS26A (IntAct) [PMID 28877994]; VPS37B (IntAct) [PMID 28877994]; VTA1 (IntAct) [PMID 28877994]; WDR1 (IntAct) [PMID 28877994]; WDR18 (IntAct) [PMID 28877994]; WDR37 (IntAct/BioGRID) [PMID 24981860, 26186194, 28514442, 33961781]; WDR5 (IntAct/BioGRID) [PMID 18838386, 20850016, 24981860, 26186194, 27705803, 28514442 and 3 more]; WDR77 (IntAct) [PMID 28877994]; WDR82 (IntAct) [PMID 28877994]; XRCC1 (IntAct) [PMID 28877994]; XRCC5 (IntAct) [PMID 28877994]; XRCC6 (IntAct) [PMID 28877994]; XRN1 (IntAct) [PMID 28877994]; XRN2 (IntAct) [PMID 28877994]; YAP1 (IntAct) [PMID 28877994]; YBX1 (IntAct) [PMID 28877994]; YEATS2 (IntAct/BioGRID) [PMID 18838386, 20850016, 24981860, 26186194, 26496610, 28514442 and 1 more]; YES1 (IntAct) [PMID 28877994]; YWHAE (IntAct) [PMID 28877994]; YY1 (IntAct/BioGRID) [PMID 35140242]; ZBED1 (IntAct) [PMID 28877994]; ZBTB33 (IntAct/BioGRID) [PMID 26496610].
SGF29 interacts with ZCCHC3 (IntAct) [PMID 28877994]; ZNF608 (BioGRID) [PMID 24981860]; ZNF703 (IntAct) [PMID 28877994]; ZRANB1 (BioGRID) [PMID 35944360]; ZZZ3 (IntAct/BioGRID) [PMID 20562830, 20850016, 24981860, 26186194, 26496610, 28514442 and 1 more].
SGF29 is affected by zinc atom (IntAct) [PMID 11564863, 14681455, 15115762, 18206972, 18250150, 18936164 and 8 more].
SGF29 is in a complex with ADA (CORUM) [PMID 26468280]; ATXN7 (IntAct/CORUM) [PMID 11564863, 14681455, 15115762, 18206972, 18250150, 18838386 and 9 more]; ATXN7L1 (CORUM) [PMID 26468280]; ATXN7L2 (CORUM) [PMID 26468280]; ATXN7L3 (IntAct/CORUM) [PMID 11564863, 14681455, 15115762, 18206972, 18250150, 18838386 and 10 more]; DR1 (IntAct/CORUM) [PMID 14681455, 18838386, 19103755, 19936620, 20562830, 22055187 and 1 more]; ENY2 (IntAct/CORUM) [PMID 11564863, 14681455, 15115762, 18206972, 18250150, 18838386 and 9 more]; KAT14 (IntAct/CORUM) [PMID 14681455, 18838386, 19103755, 19936620, 20562830, 22055187 and 1 more]; KAT2A (IntAct/CORUM) [PMID 11564863, 14681455, 15115762, 18206972, 18250150, 18838386 and 14 more]; KAT2B (IntAct) [PMID 11564863, 14681455, 15115762, 18206972, 18250150, 18838386 and 14 more]; MAP3K7 (CORUM) [PMID 18838386]; MBIP (IntAct/CORUM) [PMID 14681455, 18838386, 19103755, 19936620, 20562830, 22055187 and 1 more]; POLE3 (CORUM) [PMID 18838386]; POLE4 (CORUM) [PMID 18838386]; SAP130 (CORUM) [PMID 18838386]; SF3B3 (IntAct) [PMID 11564863, 14681455, 15115762, 18206972, 18250150, 18936164 and 8 more]; SF3B5 (IntAct) [PMID 11564863, 14681455, 15115762, 18206972, 18250150, 18936164 and 8 more]; SUPT20H (IntAct/CORUM) [PMID 11564863, 14681455, 15115762, 18206972, 18250150, 18838386 and 10 more]; SUPT3H (IntAct/CORUM) [PMID 11564863, 14681455, 15115762, 18206972, 18250150, 18838386 and 10 more]; SUPT7L (IntAct/CORUM) [PMID 11564863, 14681455, 15115762, 18206972, 18250150, 18838386 and 10 more]; TADA1 (IntAct/CORUM) [PMID 11564863, 14681455, 15115762, 18206972, 18250150, 18838386 and 9 more]; TADA2A (IntAct/CORUM) [PMID 14681455, 18838386, 19103755, 19936620, 20562830, 22055187 and 1 more]; TADA2B (IntAct/CORUM) [PMID 11564863, 14681455, 15115762, 18206972, 18250150, 18838386 and 10 more]; TADA3 (IntAct/CORUM) [PMID 11564863, 14681455, 15115762, 18206972, 18250150, 18838386 and 14 more]; TAF10 (IntAct/CORUM) [PMID 11564863, 14681455, 15115762, 18206972, 18250150, 18838386 and 10 more].
SGF29 is in a complex with TAF12 (IntAct/CORUM) [PMID 11564863, 14681455, 15115762, 18206972, 18250150, 18838386 and 10 more]; TAF5L (IntAct/CORUM) [PMID 11564863, 14681455, 15115762, 18206972, 18250150, 18838386 and 10 more]; TAF6L (IntAct/CORUM) [PMID 11564863, 14681455, 15115762, 18206972, 18250150, 18838386 and 10 more]; TAF9 (IntAct/CORUM) [PMID 11564863, 14681455, 15115762, 18206972, 18250150, 18838386 and 10 more]; TAF9B (CORUM) [PMID 26468280]; TRRAP (IntAct/CORUM) [PMID 11564863, 14681455, 15115762, 18206972, 18250150, 18838386 and 10 more]; UBAP2L (CORUM) [PMID 18838386]; USP22 (IntAct/CORUM) [PMID 11564863, 14681455, 15115762, 18206972, 18250150, 18838386 and 10 more]; WDR5 (IntAct/CORUM) [PMID 14681455, 18838386, 19103755, 19936620, 20562830, 22055187 and 1 more]; YEATS2 (IntAct/CORUM) [PMID 14681455, 18838386, 19103755, 19936620, 20562830, 22055187 and 1 more]; ZZZ3 (IntAct/CORUM) [PMID 14681455, 18838386, 19103755, 19936620, 20562830, 22055187 and 1 more].